Organism: Homo sapiens
Source: DisGeNET, all sources
Class: Mental or Behavioral Dysfunction

Score 0.3 or more (7):
- CALM1 (calmodulin 1)
- CALM2 (calmodulin 2)
- CAMK2B (calcium/calmodulin dependent protein kinase II beta)
- SCARB1 (scavenger receptor class B member 1)
- FDFT1 (farnesyl-diphosphate farnesyltransferase 1)
- APOL2 (apolipoprotein L2)
- GCC1 (GRIP and coiled-coil domain containing 1)

Disease: Phencyclidine Abuse
UMLS: C0031391
